RRP7A
Homo sapiens, Enrichr library BioPlex 2017

Set type: proteins that physically interact with the named protein or belong to its complex
Resource: http://bioplex.hms.harvard.edu/

Genes (19):
DPYSL3 ATP4A CAMK2A NAP1L5 ZBTB48 MAPT ZNF512 RPL18 LRRC46 SYT1 MECP2 CRMP1 RPL18A STXBP1 GNG2 NOL6 WDR46 ZNF692 H3-7
